Organism: Homo sapiens
Source: miEAA, miRWalk GO mature

microRNAs (30):
- hsa-miR-20a-3p
- hsa-miR-615-3p
- hsa-miR-10b-5p
- hsa-miR-31-5p
- hsa-miR-18a-3p
- hsa-miR-21-5p
- hsa-miR-370-3p
- hsa-miR-15a-3p
- hsa-miR-92b-3p
- hsa-let-7e-5p
- hsa-miR-99a-5p
- hsa-miR-1-3p
- hsa-miR-145-5p
- hsa-miR-335-5p
- hsa-miR-92a-3p
- hsa-miR-132-3p
- hsa-miR-125b-5p
- hsa-miR-421
- hsa-miR-214-3p
- hsa-miR-30c-5p
- hsa-miR-26a-5p
- hsa-miR-26b-5p
- hsa-miR-192-5p
- hsa-miR-338-3p
- hsa-miR-215-5p
- hsa-let-7b-5p
- hsa-miR-324-3p
- hsa-miR-193b-3p
- hsa-miR-124-3p
- hsa-miR-98-5p

microRNA set: GO0005099 ras gtpase activator activity
